Organism: Mus musculus
Source: miEAA, GO Annotations indirect mature

microRNAs (15):
mmu-miR-106b-5p, mmu-miR-106a-5p, mmu-miR-1192, mmu-miR-327, mmu-miR-26a-5p, mmu-miR-27b-3p, mmu-miR-5101, mmu-miR-495-3p, mmu-miR-20b-5p, mmu-miR-24-3p, mmu-miR-17-5p, mmu-miR-223-3p, mmu-miR-93-5p, mmu-miR-20a-5p, mmu-miR-23a-3p

microRNA set: nephron tubule epithelial cell differentiation (GO:0072160)
